Organism: Arabidopsis thaliana
Source: AGRIS AtRegNet

Unconfirmed direct targets, activated, PMID 25265867 (1):
- VND7 (vascular related NAC-domain protein 7)

Transcription factor: HAT14 (AT5G06710)
